Disease: neurodevelopmental disorder with seizures and impaired intellectual and language development
Species: Rattus norvegicus
Database: Alliance of Genome Resources disease annotations
Description: An autosomal recessive intellectual developmental disorder that is characterized by intellectual disability, developmental delay, seizures, hypotonia, microcephaly, and dysmorphic features and that has material basis in homozygous or compound heterozygous mutation in the JKAMP gene on chromosome 14q23.
Identifier: DOID:0051071
Parent terms: is a autosomal recessive intellectual developmental disorder
Evidence codes: IEA electronic annotation

Associated genes (2):
- Jkamp (JNK1/MAPK8-associated membrane protein): implicated via orthology, IEA based on JKAMP (Hsa)
- Jkampl (JNK1/MAPK8 associated membrane protein like): implicated via orthology, IEA based on JKAMP (Hsa)
